# thiamine-phosphate diphosphorylase activity

Organism: Pseudomonas aeruginosa PAO1
Source: Gene Ontology annotations
Aspect: molecular function
Evidence codes: IBA biological aspect of ancestor; IEA electronic annotation

Catalysis of the reaction: 4-amino-2-methyl-5-diphosphomethylpyrimidine + 4-methyl-5-(2-phosphoethyl)-thiazole + H+ = diphosphate + thiamine phosphate.

Genes annotated directly (1):
- thiE (thiamine-phosphate pyrophosphorylase): enables, IEA; IBA

Identifier: GO:0004789
Synonyms: thiamin-phosphate diphosphorylase activity; thiamin-phosphate pyrophosphorylase activity; thiamine-phosphate pyrophosphorylase activity
Parent terms: is a transferase activity, transferring alkyl or aryl (other than methyl) groups
